Organism: Homo sapiens
Source: Enrichr library GWAS Catalog 2025
Set type: genes mapped to variants associated with a trait
Resource: https://www.ebi.ac.uk/gwas

Genes (9):
FGFR2, KLK2, KLK3, MYC, ODAD2, SLC25A37, TXLNG, WDR11, ZBTB38

Set: PROSTATE-SPECIFIC ANTIGEN LEVELS (CONDITIONED ON LEAD SNPS)
